Human Phenotype Ontology
Organism: Homo sapiens
Source: Enrichr
Each entry lists genes associated with a phenotype.

B lymphocytopenia (HP:0010976): DCLRE1C, IGHM, GFI1, NBN, ADA, RAG1, ICOS, RAG2
Hypobetalipoproteinemia (HP:0003563): SAR1B, PANK2, MTTP, APOC3, ANGPTL3, APOA5, APOB, CCT5
Birth length less than 3rd percentile (HP:0003561): ORC6, B3GLCT, CDT1, PIK3R1, ORC1, ORC4, TBCE, CDC6
Peritonitis (HP:0002586): MVK, COL1A1, MEFV, COL5A2, COL5A1, TNFRSF1A, F5, JAK2
Volvulus (HP:0002580): CHRM3, RAD21, NIPBL, ATRX, SMC1A, DIS3L2, HDAC8, SMC3
Elevated erythrocyte sedimentation rate (HP:0003565): MVK, PSMB8, MEFV, NLRP3, TREX1, STING1, TNFRSF1A, ITK
Generalized aminoaciduria (HP:0002909): DGUOK, CYP27B1, SLC34A1, SLC2A2, ETFDH, ETFA, ETFB, CTNS
Conjugated hyperbilirubinemia (HP:0002908): SLCO1B1, ABCC2, ABCB11, VPS33B, ATP8B1, SLCO1B3, VIPAS39, SLC17A5
Calf muscle hypertrophy (HP:0008981): AR, FKRP, CAV3, SGCA, TCAP, TTN, ANO5, FKTN
Scanning speech (HP:0002168): COQ2, ATXN10, PLP1, PNPLA6, SACS, CP, ATXN1, ITPR1
Cutaneous melanoma (HP:0012056): NRAS, BAP1, CDKN2A, ERCC3, MITF, PTEN, XPC, POLH
Concave nail (HP:0001598): EDA, LMX1B, MPLKIP, PLCD1, TRPS1, MSX1, HRAS, HOXC13
Aplasia of the musculature (HP:0100854): CHRND, CHRNA1, NSDHL, LMX1B, CHRNG, TRPV4, TBX5, TBX3
Stenosis of the external auditory canal (HP:0000402): B3GLCT, PORCN, EDN1, EYA1, SALL4, RPL26, GNAI3, FGFR2
Duplicated collecting system (HP:0000081): TNXB, FANCD2, PIGA, PIGL, FANCA, FANCC, FANCE, TP63
Hematochezia (HP:0002573): ACVRL1, ADAM17, SMAD4, HPS1, IL10RA, PTEN, ENG, BMPR1A
Flat capital femoral epiphysis (HP:0003370): ACAN, COL2A1, SLC26A2, KIF22, GNPTG, TRPS1, SLC39A13, TBX4
Hypoplastic ischia (HP:0003175): COL2A1, TBX15, ABCC9, COL11A2, KAT6B, TRIP11, COL11A1, INPPL1
Degeneration of anterior horn cells (HP:0002398): SETX, TFG, VRK1, IGHMBP2, SMN1, UBA1, ASAH1, SOD1
Follicular hyperkeratosis (HP:0007502): MBTPS2, COL6A1, FKBP14, KRT16, COL6A3, COL6A2, DSG4, SAT1
Focal motor seizures (HP:0011153): EPM2A, LGI1, GABRA1, KCNQ2, KCNQ3, NHLRC1, SCN1A, SCN2A
Arterial tortuosity (HP:0005116): SMAD3, APP, TGFB2, EFEMP2, SLC2A10, TGFBR1, ATP7A, TGFBR2
Chronic hepatic failure (HP:0100626): GALT, AKR1D1, TMEM67, INPP5E, ALMS1, EIF2AK3, RPGRIP1L, CC2D2A
Anomalous pulmonary venous return (HP:0010772): LFNG, MESP2, HES7, WT1, GDF1, DHCR24, TBX5, DLL3
Submucous cleft hard palate (HP:0000176): LMNA, ZEB2, HYAL1, SIX3, PIEZO2, BRAF, BCOR, ZMPSTE24
Visual hallucinations (HP:0002367): EPM2A, CACNA1A, DNAJC5, NHLRC1, SNCA, CLN6, FIG4, SNCB
Abnormality of the lower motor neuron (HP:0002366): SIGMAR1, PLEKHG5, C9orf72, SETX, ALS2, DCTN1, MATR3, C19orf12
Increased serum pyruvate (HP:0003542): PC, LDHA, MPC1, PDHX, AIFM1, UQCRC2, BCS1L, ACAT2
Neoplasm of the heart (HP:0100544): PTCH2, PRKAR1A, SUFU, PTCH1, TSC2, TSC1, ACTG2, MYH8
Rectal prolapse (HP:0002035): STK11, CCBE1, SMAD4, NAA10, RPS6KA3, LTBP4, BMPR1A, CFTR
Absent/shortened dynein arms (HP:0200106): CCDC39, DNAAF3, NME8, ODAD1, DNAAF5, DNAAF1, DNAL1, DNAAF11
Spinal muscular atrophy (HP:0007269): PLEKHG5, TRPV4, VRK1, IGHMBP2, SMN1, ASAH1, ATP7A, DYNC1H1
Increased density of long bones (HP:0006392): TGFB1, MTAP, CA2, SETBP1, FLNA, TNFSF11, SOST, ANO5
Distal lower limb amyotrophy (HP:0008944): LMNA, FGD4, KDM5C, INF2, TPM3, ATL1, FLNC, TCAP
Abnormality of the anterior horn cell (HP:0006802): SETX, TFG, VRK1, IGHMBP2, SMN1, UBA1, ASAH1, SOD1
Asymmetry of the thorax (HP:0001555): NRAS, ANTXR1, KCNQ1OT1, AKT1, PTEN, IGF2, H19, AMER1
Pheochromocytoma (HP:0002666): RET, PRKAR1A, VHL, NF1, SDHD, KIF1B, SDHB, SDHC
Multiple enchondromatosis (HP:0005701): IDH1, TCOF1, IDH2, POLR1C, POLR1D, ACP5, PTPN11, RMRP
Sensory axonal neuropathy (HP:0003390): GJC2, HINT1, GAN, ATL3, TWNK, PRICKLE1, POLG, FGF14
Syringomyelia (HP:0003396): DDR2, CCNQ, NRAS, NOTCH2, SH2B1, HMGA2, LEMD3, RUNX2
